Organism: Homo sapiens
Source: MSigDB 2026.2.Hs, GO biological process

Members (207):
PIP4K2B, INPP4B, ETNK1, PLEKHA8, PIK3C3, PGAP4, SYNJ1, CPNE3, SLC44A2, SLC44A3, PIGF, PLA2G4A, PIGQ, MTMR6, SLC30A5, GPAT3, PIK3R3, PIGH, MTMR3, PI4KA, PIK3C2B, EFR3B, ABHD3, TTC7B, DGKD,
CPNE6, PI4K2B, PIK3R4, GPAA1, PLCG2, MTMR12, PIGL, MTMR14, SMG1, PIP4K2A, TAMM41, FAR1, PNPLA3, PLSCR1, MFSD2A, MBOAT7, UVRAG, PIP4K2C, PIGB, NR1H4, SLC44A4, DGKE, CPNE7, PIK3CD, HTR2B,
DGKG, GPAT2, IMPA2, SLC44A5, STARD7, EFR3A, OCRL, PIGK, PCYT1A, ITPKA, AGPAT1, PIGT, INPP5E, ACP6, INPP5F, PIP5K1B, CDIPT, PIGA, TMEM150A, HYCC2, SELENOI, IP6K3, ABHD8, PIK3CG, PIK3C2A,
APOA2, CPNE1, PIGU, CHKA, CAPN2, PIGO, IMPA1, AGPAT5, PDGFA, TPTE2, PIGZ, PEMT, SBF1, CHKB, LPIN1, AGPAT2, PIGM, GPAT4, PGAP2, ALOX15, CHPT1, LPCAT1, MTMR2, DGKA, PIGC,
DGKI, PITPNM3, ACSL3, STARD10, MTMR1, CHAT, ATG14, PITPNM2, PIKFYVE, LPCAT3, DPM1, PITPNM1, CEPT1, PIPSL, MTM1, PTPRQ, VAC14, LIPI, DGKK, MPPE1, RUFY1, PISD, PLEKHA4, PGS1, HDHD5,
PIK3CA, SYNJ2, LPCAT4, PLEKHA3, PIGV, PIGN, CLN3, PIK3C2G, BECN1, MTMR7, ETNK2, PIK3CB, PCTP, CDS1, LPCAT2, PITPNC1, SLC44A1, ATM, FIG4, ITPKC, CRLS1, APOA1, HTR2A, PIGP, AGPAT4,
PIP5K1C, PIGG, PLD2, DGKZ, DGKQ, PIK3R1, IP6K1, AGPAT3, INPP5D, PIGX, INPP4A, PLD1, PI4K2A, PLEKHA1, PIGS, PLA2G4C, GPAM, ARV1, DGKB, ABHD4, DGKH, SACM1L, MTMR9, PGAP3, PTPMT1,
ITPKB, BMX, PTEN, ABHD5, MTMR4, HTR2C, PTDSS2, GNPAT, LCAT, PCYT2, HYCC1, TTC7A, PIGY, IP6K2, PI4KB, PLCH2, INPP5K, CDS2, RAB38, PCYT1B, CWH43, PDGFB, PIP5KL1, INPPL1, LCLAT1,
PIP5K1A, PIGW, INPP5J, PI4KAP2, LIPH, PTDSS1, DPM2

Gene list: GOBP_GLYCEROPHOSPHOLIPID_BIOSYNTHETIC_PROCESS
glycerophospholipid biosynthetic process
Exact source: GO:0046474
